Organism: Homo sapiens
Source: Enrichr library BioPlex 2017
Set type: proteins that physically interact with the named protein or belong to its complex
Resource: http://bioplex.hms.harvard.edu/

Genes (15):
GATAD2A, WIZ, ZBTB10, MTA1, EHMT2, FBXL17, FBXW11, AP2A1, EHMT1, BTRC, SUFU, GATAD2B, AP2A2, SNRNP200, MBD3

Set: ZBTB46
